microRNA set: androgen biosynthetic process (GO:0006702)
Species: Rattus norvegicus
Database: miEAA, GO Annotations indirect mature

microRNAs (3):
- rno-miR-125a-5p
- rno-miR-455-5p
- rno-miR-125a-3p
